CTD Gene-Disease Associations
Organism: Homo sapiens
Source: Harmonizome
Disease-gene interactions from manually curated literature

NDIC (Nail dysplasia, isolated congenital)
KRIT1, CCM2 (Hemangioma, Cavernous, Central Nervous System)
HP, NOS3, REN, FOS, AGT (Hypertension, Pregnancy-Induced)
GJB1 (Charcot-Marie-Tooth disease, X-linked, 1)
TSEN2 (Pontocerebellar Hypoplasia Type 2B; NT MGI. (Human Disease Ontology, DOID_0060268))
DNAAF2 (Ciliary Dyskinesia, Primary, 10)
HPRHP (Hypophosphatemic Rickets And Hyperparathyroidism)
DCTN4, ABCC2, PGD (Pseudomonas Infections; Infections with bacteria of the genus PSEUDOMONAS. (Experimental Factor Ontology, EFO_0001076))
MAGT1 (Mental Retardation, X-Linked 95; A non-syndromic intellectual disability characterized by a X-linked inheritance pattern. (Human Disease Ontology, DOID_0050776))
TK2, SUCLA2 (MITOCHONDRIAL DNA DEPLETION SYNDROME 2 (MYOPATHIC TYPE))
DDC (Aromatic amino acid decarboxylase deficiency)
SPDA2 (SPONDYLOARTHROPATHY, SUSCEPTIBILITY TO, 2)
GPI (HEMOLYTIC ANEMIA, NONSPHEROCYTIC, DUE TO GLUCOSE PHOSPHATE ISOMERASE DEFICIENCY)
TNF, ACE, MMP3, MTHFR, ADIPOQ (Coronary Restenosis)
DLX3 (TRICHODENTOOSSEOUS SYNDROME)
SPART (Spastic paraplegia 20, autosomal recessive)
CTPP (CATARACT 6, MULTIPLE TYPES)
PREPL, SLC3A1, DEL2P21 (Hypotonia-Cystinuria Syndrome; Hypotonia-Cystinuria syndrome (HCS) is a rare syndrome including neonatal and infantile hypotonia and failure to thrive, cystinuria type 1 and nephrolithiasis, growth retardation due to growth hormone deficiency, and minor facial dysmorphism. (Orphanet Rare Disease Ontology, Orphanet_163690))
ARX (Lissencephaly, X-Linked, 2)
PRNP (Insomnia, Fatal Familial)
KCNE2, KCNQ1 (Atrial Fibrillation, Familial, 3)
LORICRIN (Vohwinkel Syndrome, Variant Form)
ATP2C1 (Pemphigus, Benign Familial; OMIM mapping confirmed by DO. [SN]. (Human Disease Ontology, DOID_0050429))
PDHA1 (Pyruvate Metabolism, Inborn Errors)
CDK5RAP2 (Microcephaly, Primary Autosomal Recessive, 3)
MEN1 (Multiple Endocrine Neoplasia Type 1; An autosomal dominant disease that has_material_basis_in a mutation in the MEN1 tumor suppressor gene and is characterized by over active endocrine glands frequently involving tumors of the parathyroid glands, the pituitary gland, and the pancreas. (Human Disease Ontology, DOID_10017))
CTNS (Cystinosis, Late-Onset Juvenile or Adolescent Nephropathic Type)
TMPO (Cardiomyopathy, Dilated, 1t)
CLA3 (Spinocerebellar ataxia, autosomal recessive 6)
ADAM9 (CONE-ROD DYSTROPHY 9)
